familial focal epilepsy with variable foci 4
Homo sapiens, Rat Genome Database disease ontology annotations

A familial focal epilepsy with variable foci that is characterized by onset of focal seizures in the first years of life and that has material basis in heterozygous mutation in the SCN3A gene on chromosome 2q24.

Identifier: DOID:0081424
Synonyms: FFEVF4
Parent terms: is a familial focal epilepsy with variable foci
Evidence codes: IAGP association of genotype and phenotype

Genes annotated directly (1):
- SCN3A (sodium voltage-gated channel alpha subunit 3): IAGP from ClinVar; IAGP from OMIM; IAGP from ClinVar PMID:18242854; 3 more
